Organism: Mus musculus
Source: Mouse Genome Informatics, Mammalian Phenotype annotations of single-gene genotypes

Genes whose perturbation gives this phenotype (10):
- Nostrin (nitric oxide synthase trafficker): Nostrin<tm1.1Oess>/Nostrin<tm1.1Oess> PMID:22751148
- Nrarp (Notch-regulated ankyrin repeat protein): Nrarp<tm1Vlcg>/Nrarp<tm1Vlcg> PMID:19154719
- Hprt1 (hypoxanthine phosphoribosyltransferase 1): Hprt1<tm1(Rcan1)Zyga>/Hprt1<+> PMID:19458618
- Adamts7 (ADAM metallopeptidase with thrombospondin type 1 motif 7): Adamts7<tm1a(KOMP)Wtsi>/Adamts7<tm1a(KOMP)Wtsi> PMID:25712208
- H2ax (H2A.X variant histone): H2ax<tm1Nus>/H2ax<tm1Nus> PMID:23254285
- Rac2 (Rac family small GTPase 2): Rac2<tm1Mddw>/Rac2<tm1Mddw> PMID:18068132
- Sdc2 (syndecan 2): Sdc2<tm1d(KOMP)Wtsi>/Sdc2<tm1d(KOMP)Wtsi> PMID:30952866
- Mirc55: Mirc55<tm1.1Eno>/Mirc55<tm1.1Eno> PMID:18694565
- Anxa1 (annexin A1): Anxa1<tm1Rjf>/Anxa1<tm1Rjf> PMID:19805119
- Git1 (GIT ArfGAP 1): Git1<tm1Bcb>/Git1<tm1Bcb> PMID:19273721

Phenotype: decreased vascular endothelial cell proliferation
decrease in the expansion rate of any vascular endothelial cell population by cell division
Identifier: MP:0020316
Parent terms: is a decreased cell proliferation; is a abnormal vascular endothelial cell proliferation
